BABAM1
Homo sapiens, Harmonizome dataset Pathway Commons Protein-Protein Interactions

BRISC and BRCA1 A complex member 1.  (NCBI Entrez Gene Database, 29086)

Link: http://www.ncbi.nlm.nih.gov/gene/29086
Set type: interacting protein
Association: protein-protein associations from low-throughput or high-throughput protein-protein interaction data
Measurement: association by data aggregation

Genes (655):
AASDHPPT ABCF1 ABCF3 ABRAXAS1 ABRAXAS2 ACIN1 ACTB ACTL6A ACTR1A ACTR2 ADNP AFG2A AFG2B AHNAK AKAP1 ALB ANAPC1 ANLN ANXA7 AP1B1 AP3B1 APBB1IP API5 AQR ARAP1
ARCN1 ARF4 ARF5 ARFGEF2 ARHGEF1 ARHGEF2 ARID1A ATAD1 ATG2A ATM ATP5PO ATR ATRX AURKA AURKB BABAM2 BAG5 BAG6 BARD1 BAZ1A BCAS2 BCL7C BCLAF1 BCR BLM
BRCA1 BRCC3 BRD8 BRIX1 BTAF1 BUB1 BUB1B BUB3 BZW1 BZW2 CAND1 CAPG CAPZA1 CAPZB CASK CCDC6 CCNA2 CCNB1 CCNT1 CCT2 CCT3 CCT4 CCT5 CCT6A CCT7
CCT8 CDC16 CDC23 CDC27 CDC5L CDC73 CDK1 CDK12 CDK3 CDK9 CDKN2AIP CHD1L CHD3 CHD4 CHD7 CHD8 CHEK1 CHERP CKAP5 CLP1 CLPX CNOT1 COPA COPB1 COPB2
COPG1 COPG2 COPS2 COPS3 COPS4 COPS5 COPS6 COPS7A COPS8 CPNE1 CPNE3 CPSF1 CPSF2 CPSF3 CPSF4 CPSF7 CRKL CSE1L CSK CSTF2 CSTF3 CTNNA1 CTTN CUL1 CYLD
DCAF4 DCTN1 DCTN2 DDB1 DDOST DDX1 DDX17 DDX19A DDX19B DDX21 DDX23 DDX39A DDX39B DDX3X DDX41 DDX42 DDX46 DDX5 DEPDC7 DHRS7B DHX15 DHX8 DHX9 DIAPH1 DIAPH3
DIDO1 DIS3 DMAP1 DNAJA1 DNAJC13 DNM1L DNM2 DNMT1 DOCK1 DOCK2 DOCK7 DPF2 DPY30 DRG1 DSP DYNC1H1 DYNC1LI2 EBNA1BP2 EEF1A1 EEFSEC EFTUD2 EHD1 EHD4 EIF2S1 EIF2S2
EIF2S3 EIF3E EIF3G EIF3H EIF3I EIF3L EIF4A1 EIF4A3 EIF4B EIF4G2 EIF5B ELAVL1 ENAH EPPK1 EPS8L2 ERP44 ETF1 ETV6 EXOC1 EXOC2 EXOC3 EXOC4 EXOC5 EXOC7 EXOC8
EXOSC10 EXOSC6 F7 FANCI FASN FBXO38 FEN1 FERMT1 FHOD1 FIP1L1 FKBP8 FUBP1 FUS FYTTD1 G3BP2 GATAD2A GATAD2B GCN1 GEMIN4 GMPS GNA14 GNAL GPT2 GRB2 GSDME
GSPT1 GTF2I GTF3C1 GTF3C2 GTF3C3 GTF3C4 GTPBP4 GULP1 HBS1L HDAC1 HDAC2 HDLBP HELLS HIP1R HIRA HLTF HNF4A HNRNPA0 HNRNPA1 HNRNPA2B1 HNRNPA3 HNRNPAB HNRNPC HNRNPD HNRNPF
HNRNPH1 HNRNPK HNRNPM HNRNPR HNRNPU HSP90AA1 HSP90AB1 HSP90B1 HSPA12A HSPA5 HSPA8 HSPB1 HSPD1 HTATSF1 HUWE1 IK ILF2 ILF3 ILK INTS1 INTS12 INTS13 INTS3 IPO5 IPO9
IQGAP1 KDM1A KHDRBS1 KIF11 KIF21A KIF27 KIF2C KIF3A KIF4A KIFBP KMT2D KPNA1 KPNA2 KPNB1 KTI12 LDLRAP1 LIMS1 LIN7C LMNA LRPPRC LRRC40 LRRC47 LRWD1 LUC7L2 MAD1L1
MAGED2 MAP2K2 MAP2K3 MAP2K7 MATR3 MBD3 MCM2 MCM4 MCM5 MCM6 MCMBP MDC1 MDN1 MED4 MELK METTL13 MICU1 MIMS1 MLH1 MLKL MMS19 MORF4L1 MORF4L2 MRE11 MRPL53
MSH2 MSH6 MTA2 MVP MYH9 MYO15B NACC1 NAE1 NBN NCAPD2 NCAPG NCAPH NCOR1 NCOR2 NDC80 NDUFA10 NDUFA5 NELFB NELFCD NFIC NIBAN2 NIPBL NOLC1 NONO NOP53
NR2C2 NR2F2 NR2F6 NRDC NSF NSUN5 NUCLEOLIN NUDC NUF2 NUP153 NUP155 NUP37 NUP98 OLA1 ORC2 ORC3 OXSR1 PAAF1 PABPC1 PABPN1 PAK1 PAK4 PALM2AKAP2 PARK7 PARP4
PARVA PARVB PAXIP1 PBDC1 PBRM1 PCBP2 PCF11 PCNA PDCD6IP PDHA1 PDLIM7 PELP1 PFAS PFDN4 PFDN6 PFKM PFKP PHB1 PHGDH PICALM PIK3R4 PKN2 PKP3 PLEC PLK1
PLRG1 PNN POGZ POLD1 POLE POLR1C POLR2A POLR2E PPIL4 PPM1G PPP1CA PPP2R1A PPP2R1B PRDX5 PRKAG1 PRKDC PRPF19 PRPF40A PRPF6 PRPF8 PSMA4 PSMA7 PSMC1 PSMC2 PSMC3
PSMC4 PSMC5 PSMC6 PSMD1 PSMD10 PSMD11 PSMD12 PSMD13 PSMD14 PSMD2 PSMD3 PSMD5 PSMD6 PSMD7 PTBP1 PUF60 PUM2 PURA PWP1 PYCR3 RACGAP1 RAD18 RAD21 RAD50 RAD54L
RAE1 RALY RANBP2 RANGAP1 RBBP5 RBBP7 RBM10 RBM14 RBM15 RBM17 RBM39 RBM4 RBM45 RBMX RCOR1 RFC2 RFC3 RFC4 RFC5 RIF1 RING1 RIOK1 RNF2 RNF20 ROCK2
RPL12 RPL13 RPL19 RPL22 RPL23A RPL3 RPL31 RPL36 RPL4 RPL7A RPL8 RPLP0 RPN2 RPS14 RPS18 RPS19 RPS25 RPS3 RPS6KA4 RPS6KB2 RTCB RUVBL1 RUVBL2 SART1 SCML2
SCYL2 SEC23B SEC31B SEH1L SEPTIN7 SEPTIN9 SETX SF3A1 SF3A3 SF3B1 SF3B2 SF3B3 SF3B4 SFPQ SFXN4 SHMT2 SHOC2 SHROOM3 SLC25A11 SLC25A13 SLIRP SMARCA2 SMARCA5 SMARCAD1 SMARCB1
SMARCC1 SMARCC2 SMARCD1 SMARCE1 SMC1A SMC2 SMC3 SMC4 SMCHD1 SMN2 SND1 SNRNP200 SNRNP40 SNRNP70 SNRPB2 SNRPD3 SNUPN SNW1 SPATA2 SPTAN1 SPTBN1 SQSTM1 SRP19 SRP54 SRP68
SRP72 SRRM1 SRRM2 SRSF1 SRSF11 SRSF2 SRSF3 SRSF5 SRSF6 SRSF7 SSNA1 SSR3 SSU72 STAG1 STRN SUGT1 SUPT16H SUPV3L1 SYMPK SYNCRIP TAF12 TAF9 TAOK1 TARDBP TBL1XR1
TCP1 TERF1 TERF2IP TFG THNSL1 THOC1 THOC2 THRAP3 TIAL1 TIMM23 TLN1 TMPO TMX3 TNKS TNKS2 TOX4 TRAP1 TRIM28 TRIP12 TRIP13 TRUB1 TSG101 TTC28 TTK TUBA3E
TUBA4A TUBB TUBB1 TUBB3 TUBB4B TUBG1 TUBGCP2 TUBGCP3 TUFM TWF1 U2AF1 U2AF2 U2SURP UBA3 UBA5 UBC UBE2M UBE2N UBE2Q1 UBL4A UBXN1 UCHL5 UGGT2 UIMC1 UNC45A
UPF1 UPF2 USP14 USP19 USP39 USP48 USP7 USP9Y VASP VIM VPS33B VPS4A VPS4B VRK1 WAPL WDR18 WDR33 WDR48 WDR5 WIZ XPO6 XRCC6 XRN2 YBX3 YLPM1
YTHDC2 YY1 ZNF207 ZNF326 ZNF638
